ZSCAN29 (zinc finger and SCAN domain containing 29)
Homo sapiens, ChEA3 tissue library, pancreas

Content: genes co-expressed with the factor in samples of this tissue

Co-expressed genes (300):
ZBTB34 MIER3 DYRK1A ZBTB10 ZNF730 SNX30 ZNF418 ZNF100 BACH1 ZNF518B DDX6 N4BP2 ZNF805 ZMYM2 ZFAND4 ARHGAP5 PAN3 RAPGEF2 AP4E1 RIC1 IREB2 SCYL2 NSD1 CAMSAP1 PELI2
CHD8 SETX ZNF254 LRP6 MAPK6 ZNF732 MED13 EXOC6B TBL1XR1 SMARCA5 HMG20A ZIK1 PANK3 FBXW2 ZBTB39 STX3 KDM3B ZDHHC17 SLAIN1 AGTPBP1 SLC30A7 SDE2 PTAR1 PIK3C2A RP11-255H23.2
KBTBD11 ETV3 MIB1 RNF152 VCPIP1 SCAF8 ZNF776 HAPSTR1 ZBED6 ZBTB1 CCNJ ZKSCAN2 DOCK1 ZNF112 ZNF124 ACVR2B HECTD1 NCOA2 MEX3C GXYLT1 RBSN RMND5A ZNF578 DMXL1 ZNF484
ZRANB1 RBM12B ZNF625 PIKFYVE PPP4R3A TLK2 GDAP2 DOP1A ZFY TRAPPC10 ANOS2P RAB33B ZNF770 FEM1B TMEM65 RC3H2 ZNF93 ZDBF2 FZD3 RC3H1 CNKSR2 MTMR10 ZNF678 MAML3 MDGA2
WAPL MAP2K4 ZNF268 CCNT1 NAA30 MALT1 CRHBP ASB7 ZSCAN12 ZNF197 MARCHF7 ZNF624 ZSCAN2 USP47 ZNF629 ZNF208 ZNF813 LRRC37A15P NBAS PPP4R2 HYCC1 ZNF778 VPS13D KBTBD8 JARID2
ZNF329 USP6NL DICER1 SESN3 MPZL3 PHTF1 TAOK1 BIRC6 POMK MFAP3 VPS54 DNMT3A ZBTB33 CDK13 PPP6R3 MGA PDIK1L HIPK3 ZNF107 CARMIL1 RAD23B ZNF711 ELAPOR2 TMEM200C SFPQ
PHACTR2 SPTBN1 ADAMTS18 MED13L FAM169A FHIP2A TRIM24 H4C5 CSNK1G1 MDM2 STAG1 TET1 ZNF486 PABPC4L ZNF354C SPAST ZNF227 SMCR8 MBTD1 CCSER1 SMAD4 SENP2 ZNF28 ZNF845 SP3
KAT14 ZNF510 TRIM71 RAB12 ZFX SENP6 FBXO38 RYBP EPM2A ZNF468 SBNO1 ZNF697 SPTY2D1 CDKAL1 ANGEL2 INPP5F RNF19A AQR RP11-366M4.19 ZZZ3 TMEM170B MYO9A ZNF614 LRIG3 ZYG11B
EDA ZNF286A SMARCAD1 WDFY1 COP1 WASF3 OTULIN ZNF35 WSCD1 ZNF652 PTPRD ZNF525 TMPPE SMAD5 RAB21 LEMD3 KLF12 CDC42 CRKL CAPN7 AFF2 ELF2 EAF1 ZSCAN20 OTUD7B
USP44 RPS6KC1 TOP2B GCC1 ECPAS LIN54 RANBP2 MFHAS1 H2BC10 ZNF84 KIAA0232 TDG MKLN1 RELCH ZNF737 RGPD8 PBRM1 TMTC3 BLTP3B TP53INP1 USP22 ZDHHC20 APAF1 ARIH1 MATR3
MANBA TJP1 PPP3CA CAMK2D ZNF407 DCTN5 PARG GRM8 FAT3 AP1AR ASCC3 FRS2 WDFY3 CRYBG3 MAPK8 ZNF317 AGO1 RAP2A ZNF516 NRAS MMP16 ZNF98 RBM12 RPS6KA3 PTBP2
ZNF876P XPO4 RIMBP3C ZNF257 CTD-2561J22.2 RO60 EML5 ZNF570 ZNF460 RANBP9 TMEM167A ICE1 ZNF304 UBE3A LCORL ZNF420 MAN1A2 GAB1 PRKD3 TBCEL DMGDH CDH7 SOCS4 ZNF708 SF3B1
